Self-limited epilepsy with centrotemporal spikes
Homo sapiens, Orphanet rare diseases and associated genes

A rare focal childhood epilepsy characterized by seizures involving unilateral facial sensory-motor symptoms, with electroencephalogram (EEG) showing sharp biphasic waves over the rolandic region. It is an age-related epilepsy, with excellent outcome. Self-Limited Epilepsy with CentroTemporal Spikes (SeLECTS) was formerly known as benign Rolandic epilepsy or benign epilepsy with centrotemporal spikes.

Identifier: ORPHA:1945
Parent terms: is a Neurological channelopathy of the central nervous system due to a genetic GABA receptor defect; is a Self limited focal childhood epilepsy; is a Childhood-onset epilepsy syndrome

Associated genes (3):
- GABRG2 (gamma-aminobutyric acid type A receptor subunit gamma2): disease-causing germline mutation(s), PMID:25726841
- GRIN2A (glutamate ionotropic receptor NMDA type subunit 2A): disease-causing germline mutation(s), PMID:23933819
- SRPX2 (sushi repeat containing protein X-linked 2): candidate gene tested, (not yet assessed)
